Disease: Coarse hair
Species: Homo sapiens
Database: DisGeNET, all sources
UMLS: C0277959
Class: Finding

Score 0.1 to 0.3 (60):
- ATP6V1A (ATPase H+ transporting V1 subunit A)
- ATP6V1E1 (ATPase H+ transporting V1 subunit E1)
- ATP7A (ATPase copper transporting alpha)
- BCS1L (BCS1 ubiquinol-cytochrome c reductase complex chaperone)
- BRAF (B-Raf proto-oncogene, serine/threonine kinase)
- ERCC3 (ERCC excision repair 3, TFIIH core complex helicase subunit)
- FLNA (filamin A)
- GNS (glucosamine (N-acetyl)-6-sulfatase)
- INSR (insulin receptor)
- KRAS (KRas proto-oncogene, GTPase)
- NAGLU (N-acetyl-alpha-glucosaminidase)
- NEK1 (NIMA related kinase 1)
- NOTCH2 (notch receptor 2)
- NOTCH3 (notch receptor 3)
- NRAS (NRAS proto-oncogene, GTPase)
- PTPN11 (protein tyrosine phosphatase non-receptor type 11)
- RAF1 (Raf-1 proto-oncogene, serine/threonine kinase)
- RASA2 (RAS p21 protein activator 2)
- RIT1 (Ras like without CAAX 1)
- RPS6KA3 (ribosomal protein S6 kinase A3)
- RRAS (RAS related)
- SGSH (N-sulfoglucosamine sulfohydrolase)
- SOS1 (SOS Ras/Rac guanine nucleotide exchange factor 1)
- SOS2 (SOS Ras/Rho guanine nucleotide exchange factor 2)
- TGM3 (transglutaminase 3)
- LZTR1 (leucine zipper like post translational regulator 1)
- OFD1 (OFD1 centriole and centriolar satellite protein)
- IKBKG (inhibitor of nuclear factor kappa B kinase regulatory subunit gamma)
- TP63 (tumor protein p63)
- PLOD3 (procollagen-lysine,2-oxoglutarate 5-dioxygenase 3)
- CLDN1 (claudin 1)
- SMC3 (structural maintenance of chromosomes 3)
- TMEM94 (transmembrane protein 94)
- HUWE1 (HECT, UBA and WWE domain containing E3 ubiquitin protein ligase 1)
- CERT1 (ceramide transporter 1)
- LPAR6 (lysophosphatidic acid receptor 6)
- SEC23A (SEC23 homolog A, COPII component)
- MRAS (muscle RAS oncogene homolog)
- KAT6B (lysine acetyltransferase 6B)
- ATP6V0A2 (ATPase H+ transporting V0 subunit a2)
- COG4 (component of oligomeric golgi complex 4)
- SIN3A (SIN3 transcription regulator family member A)
- AFF4 (ALF transcription elongation factor 4)
- SLC25A24 (solute carrier family 25 member 24)
- SMARCAL1 (SNF2 related chromatin remodeling annealing helicase 1)
- PADI3 (peptidyl arginine deiminase 3)
- TMCO1 (transmembrane and coiled-coil domains 1)
- MSTO1 (misato mitochondrial distribution and morphology regulator 1)
- HR (HR lysine demethylase and nuclear receptor corepressor)
- KLHL7 (kelch like family member 7)
- CCDC47 (coiled-coil domain containing 47)
- VPS33A (VPS33A core subunit of CORVET and HOPS complexes)
- EPS8L3 (EPS8 signaling adaptor L3)
- NECTIN4 (nectin cell adhesion molecule 4)
- KRT74 (keratin 74)
- HGSNAT (heparan-alpha-glucosaminide N-acetyltransferase)
- A2ML1 (alpha-2-macroglobulin like 1)
- VPS13B (vacuolar protein sorting 13 homolog B)
- ASXL1 (ASXL transcriptional regulator 1)
- SUMF1 (sulfatase modifying factor 1)
